Organism: Homo sapiens
Source: Harmonizome
curated annotations of genes with molecular functions

receptor-receptor interaction: FGF2, FGF20, FGFR1, HTR1A
RNA polymerase I cis-regulatory region sequence-specific DNA binding: PIH1D1, UBTF
RNA polymerase III transcription regulatory region sequence-specific DNA binding: PRDX5
  Interacting selectively and non-covalently with a DNA region that controls the transcription of a gene by RNA polymerase III. Binding may occur as a sequence specific interaction or as an interaction observed only once a factor has been recruited to the DNA by other factors. (Gene Ontology, GO_0001016)
fructose-2,6-bisphosphate 2-phosphatase activity: PFKFB1, PFKFB2, PFKFB3, PFKFB4, TIGAR
  Catalysis of the reaction: D-fructose 2,6-bisphosphate + H2O = D-fructose-6-phosphate + phosphate. (Gene Ontology, GO_0004331)
oligopeptide transmembrane transporter activity: ABCB9, SLC15A1, SLC15A2, SLC15A3, SLC15A4
  Catalysis of the transfer of oligopeptides from one side of the membrane to the other. (Gene Ontology, GO_0035673)
3-hydroxyacyl-CoA dehydrogenase activity: EHHADH, HADHA, HADHB, HSD17B10, HSD17B12, HSD17B4
  Catalysis of the reaction: (S)-3-hydroxyacyl-CoA + NAD+ = 3-oxoacyl-CoA + NADH + H(+). (Gene Ontology, GO_0003857)
oligosaccharyl transferase activity: ALG5, OSTC, PSMD2, RPN2, STT3A, STT3B
  Catalysis of the transfer of a oligosaccharyl group to an acceptor molecule, typically another carbohydrate or a lipid. (Gene Ontology, GO_0004576)
peptidoglycan glycosyltransferase activity: CSGALNACT1
  Catalysis of the reaction: [GlcNAc-(1,4)-Mur2Ac(oyl-L-Ala-gamma-D-Glu-L-Lys-D-Ala-D-Ala)](n)-diphosphoundecaprenol + GlcNAc-(1,4)-Mur2Ac(oyl-L-Ala-gamma-D-Glu-L-Lys-D-Ala-D-Ala)-diphosphoundecaprenol = [GlcNAc-(1,4)-Mur2Ac(oyl-L-Ala-gamma-D-Glu-L-Lys-D-Ala-D-Ala)](n+1)-diphosphoundecaprenol + undecaprenyl diphosphate. (Gene Ontology, GO_0008955)
pyrimidine- and adenosine-specific:sodium symporter activity: SLC28A1, SLC28A2, SLC28A3, SLC29A1
  Catalysis of the transfer of a solute or solutes from one side of a membrane to the other according to the reaction: (pyrimidine nucleoside or adenine)(out) + Na+(out) = (pyrimidine nucleoside or adenine)(in) + Na+(in). (Gene Ontology, GO_0015389)
sodium:bicarbonate symporter activity: SLC4A10, SLC4A4, SLC4A7, SLC4A8, SLC4A9
  Catalysis of the transfer of a solute or solutes from one side of a membrane to the other according to the reaction: Na+(out) + HCO3-(out) = Na+(in) + HCO3-(in). (Gene Ontology, GO_0008510)
phosphatidylcholine floppase activity: ABCA1, ABCA7, ABCB1, ABCB4, ABCG1
N-acetylgalactosamine 4-O-sulfotransferase activity: CHST11, CHST13, CHST14, CHST8, CHST9
  Catalysis of the reaction: 3'-phosphoadenosine 5'-phosphosulfate + N-acetyl-D-galactosamine = adenosine 3',5'-bisphosphate + N-acetyl-D-galactosamine 4-sulfate. (Gene Ontology, GO_0001537)
lactate transmembrane transporter activity: SLC16A1, SLC16A3, SLC16A7, SLC16A8, SLC5A12
  Catalysis of the transfer of lactate from one side of the membrane to the other. Lactate is 2-hydroxypropanoate, CH3-CHOH-COOH; L(+)-lactate is formed by anaerobic glycolysis in animal tissues, and DL-lactate is found in sour milk, molasses and certain fruit juices. (Gene Ontology, GO_0015129)
L-cystine transmembrane transporter activity: CTNS, SLC1A4, SLC3A1, SLC7A9
  Catalysis of the transfer of L-cystine from one side of a membrane to the other. (Gene Ontology, GO_0015184)
glutamate:sodium symporter activity: SLC1A1, SLC1A2, SLC1A3, SLC1A6, SLC1A7
  Catalysis of the transfer of a solute or solutes from one side of a membrane to the other according to the reaction: glutamate(out) + Na+(out) = glutamate(in) + Na+(in). (Gene Ontology, GO_0015501)
dolichyl-diphosphooligosaccharide-protein glycotransferase activity: OSTC, PSMD2, RPN2, STT3A, STT3B
  Catalysis of the reaction: dolichyl diphosphooligosaccharide + protein L-asparagine = dolichyl diphosphate + a glycoprotein with the oligosaccharide chain attached by glycosylamine linkage to protein L-asparagine. (Gene Ontology, GO_0004579)
[heparan sulfate]-glucosamine 3-sulfotransferase 1 activity: HS3ST1, HS3ST2, HS3ST3A1, HS3ST3B1, HS3ST4, HS3ST6
  Catalysis of the reaction: 3'-phosphoadenylyl sulfate + [heparan sulfate]-glucosamine = adenosine 3',5'-bisphosphate + [heparan sulfate]-glucosamine 3-sulfate. The [heparan sulfate]-glucosamine 3-sulfate has a substrate consensus sequence of Glc(N2S>NAc)+/-6S GlcA GlcN2S*+/-6S GlcA>IdoA+/-2S Glc(N2S/NAc)+/-6S. (Gene Ontology, GO_0008467)
succinate transmembrane transporter activity: SLC13A2, SLC13A3, SLC13A5, SLC16A1, SLC25A10, SLC25A11
  Catalysis of the transfer of succinate, the dianion of ethane dicarboxylic acid, from one side of the membrane to the other. (Gene Ontology, GO_0015141)
acireductone synthase activity: ENOPH1
  Catalysis of the reactions: 5-(methylthio)-2,3-dioxopentyl phosphate + H2O = 1,2-dihydroxy-5-(methylthio)pent-1-en-3-one + phosphate; (1a) 5-(methylthio)-2,3-dioxopentyl phosphate = 2-hydroxy-5-(methylthio)-3-oxopent-1-enyl phosphate; (1b) 2-hydroxy-5-(methylthio)-3-oxopent-1-enyl phosphate + H2O = 1,2-dihydroxy-5-(methylthio)pent-1-en-3-one + phosphate. (Gene Ontology, GO_0043874)
ribose phosphate diphosphokinase activity: PRPS1, PRPS1L1, PRPS2, PRPSAP1, PRPSAP2
  Catalysis of the reaction: D-ribose 5-phosphate + ATP = 5-phospho-alpha-D-ribose 1-diphosphate + AMP + 2 H(+). (Gene Ontology, GO_0004749)
globoside alpha-N-acetylgalactosaminyltransferase activity: GBGT1
  Catalysis of the reaction: N-acetyl-D-galactosaminyl-(1,3)-D-galactosyl-(1,4)-D-galactosyl-(1,4)-D-glucosylceramide + UDP-N-acetylgalactosamine = N-acetyl-D-galactosaminyl-N-acetyl-D-galactosaminyl-(1,3)-D-galactosyl-(1,4)-D-galactosyl-(1,4)-D-glucosylceramide + UDP. (Gene Ontology, GO_0047277)
uridine transmembrane transporter activity: SLC28A1, SLC28A2, SLC28A3, SLC29A1, SLC29A2, SLC29A3
pyruvate transmembrane transporter activity: MPC1, MPC1L, MPC2, SLC16A11, SLC16A3, SLC16A7
  Catalysis of the transfer of pyruvate, 2-oxopropanoate, from one side of the membrane to the other. (Gene Ontology, GO_0050833)
beta-2 adrenergic receptor binding: AKAP5, GNAS, NEDD4, PDE4D, NHERF1
  Interacting selectively and non-covalently with a beta-2 adrenergic receptor. (Gene Ontology, GO_0031698)
riboflavin transmembrane transporter activity: ABCG2, RTBDN, SLC22A14, SLC52A1, SLC52A2, SLC52A3
  Facilitates the directed movement of riboflavin into, out of or within a cell, or between cells. Riboflavin (vitamin B2) is a water-soluble B-complex vitamin, converted in the cell to FMN and FAD, cofactors required for the function of flavoproteins. (Gene Ontology, GO_0032217)
proline:sodium symporter activity: SLC38A1, SLC38A2, SLC6A15, SLC6A20, SLC6A7
  Catalysis of the transfer of a solute or solutes from one side of a membrane to the other according to the reaction: proline(out) + Na+(out) = proline(in) + Na+(in). (Gene Ontology, GO_0005298)
bile acid:sodium symporter activity: SLC10A1, SLC10A2, SLC10A3, SLC10A4, SLC10A5, SLC10A6
  Catalysis of the transfer of a solute or solutes from one side of a membrane to the other according to the reaction: bile acid(out) + Na+(out) = bile acid(in) + Na+(in). (Gene Ontology, GO_0008508)
polyol transmembrane transporter activity: AQP1, AQP2, SLC2A13, SLC5A11, SLC5A3
  Catalysis of the transfer of a polyol from one side of the membrane to the other. A polyol is any polyhydric alcohol. (Gene Ontology, GO_0015166)
glucuronosyl-N-acetylgalactosaminyl-proteoglycan 4-beta-N-acetylgalactosaminyltransferase activity: CHPF, CHPF2, CHSY1, CHSY3, CSGALNACT1, CSGALNACT2
  Catalysis of the reaction: D-glucuronyl-N-acetyl-1,3-beta-D-galactosaminylproteoglycan + UDP-N-acetylgalactosamine = N-acetyl-D-galactosaminyl-1,4-beta-D-glucuronyl-N-acetyl-1,3-beta-D-galactosaminylproteoglycan + UDP. (Gene Ontology, GO_0047238)
4-galactosyl-N-acetylglucosaminide 3-alpha-L-fucosyltransferase activity: FUT3, FUT4, FUT5, FUT6, FUT7, FUT9

Collection: GO Molecular Function Annotations 2023
